# Decreased circulating complement C8 concentration

Organism: Homo sapiens
Source: Human Phenotype Ontology gene annotations

Concentration of the complement component C8 in the blood circulation below the lower limit of normal.

Genes with this phenotype in their diseases (2):
- C8A (complement C8 alpha chain): type I complement component 8 deficiency (OMIM:613790)
- C8B (complement C8 beta chain): type II complement component 8 deficiency (OMIM:613789)

Identifier: HP:0004434
Synonyms: C8 deficiency; Decreased serum complement C8
Parent terms: is a Decreased circulating terminal complement component concentration
